Organism: Bos taurus
Source: Gene Ontology annotations
Aspect: biological process
Evidence codes: IEA electronic annotation

Genes annotated directly (1):
- NFKBIZ (NFKB inhibitor zeta): involved in, IEA

Further genes annotated to more specific terms (1):
TIMELESS

GO term: response to cisplatin
Any process that results in a change in state or activity of a cell or an organism (in terms of movement, secretion, enzyme production, gene expression, etc.) as a result of a cisplatin stimulus.
Identifier: GO:0072718
Parent terms: is a response to chemical
Child terms with annotated genes: cellular response to cisplatin (1)
